# Mitochondrial tRNA Synthetases WP62

Organism: Saccharomyces cerevisiae
Source: YeastEnrichr library WikiPathways 2018
Set type: genes taking part in a curated pathway

Genes (14):
- HTS1 (histidine--tRNA ligase)
- ISM1 (isoleucine--tRNA ligase ISM1)
- MSD1 (aspartate--tRNA ligase MSD1)
- MSE1 (glutamate--tRNA ligase MSE1)
- MSF1 (phenylalanine--tRNA ligase)
- MSK1 (lysine--tRNA ligase MSK1)
- MSM1 (methionine--tRNA ligase MSM1)
- MSR1 (arginine--tRNA ligase MSR1)
- MST1 (threonine--tRNA ligase MST1)
- MSW1 (tryptophan--tRNA ligase MSW1)
- MSY1 (tyrosine--tRNA ligase MSY1)
- NAM2 (leucine--tRNA ligase NAM2)
- SLM5 (asparagine--tRNA ligase SLM5)
- VAS1 (valine--tRNA ligase)
